# late endosome lumen

Organism: Homo sapiens
Source: Gene Ontology annotations
Aspect: cellular component
Evidence codes: TAS traceable author statement

The volume enclosed by the membrane of a late endosome.

Genes annotated directly (2):
- IL12A (interleukin 12A): located in, TAS
- IL12B (interleukin 12B): located in, TAS

Further genes annotated to more specific terms (7):
CTSH NAPSA PGA3 PGA4 PGA5 SFTPB SFTPC

Identifier: GO:0031906
Parent terms: is a endosome lumen; part of late endosome
Child terms with annotated genes: multivesicular body lumen (7)
